positive regulation of triglyceride lipase activity
Homo sapiens, Harmonizome dataset GO Biological Process Annotations 2025

Any process that increases the activity of triglyceride lipase. (Gene Ontology, GO_0061365)

Link: http://amigo.geneontology.org/amigo/term/GO:0061365
Set type: biological process
Association: gene-biological process associations from curated gene annotations
Measurement: association by literature curation

Genes (8):
APOA4, APOA5, APOC2, APOH, GPIHBP1, NR1H2, NR1H3, PNLIP
